Structure: tibia
Species: Drosophila melanogaster
Database: Alliance of Genome Resources curated wild-type expression
Description: Fourth most proximal segment of the adult leg. It is located between the femur and the first tarsal segment. It has 10 rows of longitudinal mechanosensory bristles around the circumference.
Identifier: FBbt:00004642
Parent terms: is a segment of leg
Child terms with annotated genes: prothoracic tibia (4); mesothoracic tibia (3); metathoracic tibia (3)

Genes expressed here (21):
- aos (argos): (pupal stage P6, in situ reporter) PMID:22308414; (pupal stage P7, in situ reporter) PMID:22308414
- dac (dachshund): (prepupal stage P3, immunohistochemistry) PMID:23197370
- Dll (Distal-less): (pupal stage P6, immunohistochemistry) PMID:22308414; (adult stage, in situ reporter) PMID:9303541
- E(spl)m8-HLH (Enhancer of split m8, helix-loop-helix): (third instar larval stage, in situ reporter) PMID:10357942
- fj (four-jointed): (pupal stage, RNA in situ) PMID:7555705; (pupal stage, in situ reporter) PMID:7555705
- fru (fruitless): (adult stage, in situ reporter) PMID:15211467
- fz (frizzled): (pupal stage, in situ reporter) PMID:7555705
- Gp150 (Gp150): (third instar larval stage, in situ reporter) PMID:12324943
- Gr22e (Gustatory receptor 22e): (adult stage, in situ reporter) PMID:11516643
- Gr28b (Gustatory receptor 28b): (adult stage, in situ reporter) PMID:11516643
- grn (grain): (prepupal stage, RNA in situ) PMID:11044401
- Ldh (Lactate dehydrogenase): (prepupal stage, protein function) PMID:9094207
- mtt (mangetout): (adult stage, RT-PCR) PMID:19564899
- nan (nanchung): (adult stage, in situ reporter) PMID:19874792
- per (period): (adult stage, in situ reporter) PMID:19874792
- pnt (pointed): (pupal stage P7, immunohistochemistry) PMID:22308414; (pupal stage P6, immunohistochemistry) PMID:22308414
- ppk11 (pickpocket 11): (adult stage, in situ reporter) PMID:12848938
- ppk19 (pickpocket 19): (adult stage, in situ reporter) PMID:12848938
- Scr (Sex combs reduced): (prepupal stage P3, immunohistochemistry) PMID:23197370
- smid (smallminded): (adult stage, in situ reporter) PMID:8788252
- VGlut (Vesicular glutamate transporter): (adult stage, in situ reporter) PMID:26926907

Further genes annotated to more specific terms (3):
- CheB42a (Chemosensory protein B 42a)
- dsx (doublesex)
- NaCP60E (Na channel protein 60E)
